DEAD/DEAH box helicase domain
Homo sapiens, Harmonizome dataset InterPro Predicted Protein Domain Annotations

Link: https://www.ebi.ac.uk/interpro/entry/IPR011545
Set type: protein domain
Association: protein-protein domain associations by sequence similarity to domain signatures
Measurement: association by computational motif search

Genes (71):
- DDX23 (DEAD-box helicase 23)
- DHX38 (DEAH-box helicase 38)
- DDX47 (DEAD-box helicase 47)
- DDX3Y (DEAD-box helicase 3 Y-linked)
- DHX33 (DEAH-box helicase 33)
- DDX41 (DEAD-box helicase 41)
- DDX53 (DEAD-box helicase 53)
- SNRNP200 (small nuclear ribonucleoprotein U5 subunit 200)
- DDX31 (DEAD-box helicase 31)
- DDX24 (DEAD-box helicase 24)
- DDX55 (DEAD-box helicase 55)
- DDX27 (DEAD-box helicase 27)
- DDX10 (DEAD-box helicase 10)
- DDX1 (DEAD-box helicase 1)
- DHX36 (DEAH-box helicase 36)
- DDX60 (DExD/H-box helicase 60)
- DDX28 (DEAD-box helicase 28)
- DDX19B (DEAD-box helicase 19B)
- DDX3X (DEAD-box helicase 3 X-linked)
- RECQL4 (RecQ like helicase 4)
- SKIC2 (SKI2 subunit of superkiller complex)
- DDX6 (DEAD-box helicase 6)
- DDX59 (DEAD-box helicase 59)
- EIF4A2 (eukaryotic translation initiation factor 4A2)
- DDX18 (DEAD-box helicase 18)
- DHX30 (DExH-box helicase 30)
- DDX21 (DExD-box helicase 21)
- DDX39A (DExD-box helicase 39A)
- DDX52 (DExD-box helicase 52)
- YTHDC2 (YTH N6-methyladenosine RNA binding protein C2)
- DDX5 (DEAD-box helicase 5)
- EIF4A3 (eukaryotic translation initiation factor 4A3)
- RIGI (RNA sensor RIG-I)
- DDX4 (DEAD-box helicase 4)
- FANCM (FA complementation group M)
- DHX29 (DExH-box helicase 29)
- WRN (WRN RecQ like helicase)
- DHX57 (DExH-box helicase 57)
- DDX20 (DEAD-box helicase 20)
- DDX51 (DEAD-box helicase 51)
- DHX9 (DExH-box helicase 9)
- DHX8 (DEAH-box helicase 8)
- DDX43 (DEAD-box helicase 43)
- TDRD9 (tudor domain containing 9)
- DDX50 (DExD-box helicase 50)
- DDX54 (DEAD-box helicase 54)
- DDX56 (DEAD-box helicase 56)
- DDX42 (DEAD-box helicase 42)
- DHX15 (DEAH-box helicase 15)
- RECQL (RecQ like helicase)
- BLM (BLM RecQ like helicase)
- DDX25 (DEAD-box helicase 25)
- DHX34 (DExH-box helicase 34)
- DDX49 (DEAD-box helicase 49)
- DICER1 (dicer 1, ribonuclease III)
- MTREX (Mtr4 exosome RNA helicase)
- DDX39B (DExD-box helicase 39B)
- POLQ (DNA polymerase theta)
- TDRD12 (tudor domain containing 12)
- DDX17 (DEAD-box helicase 17)
- EIF4A1 (eukaryotic translation initiation factor 4A1)
- DHX16 (DEAH-box helicase 16)
- ASCC3 (activating signal cointegrator 1 complex subunit 3)
- HFM1 (helicase for meiosis 1)
- DDX60L (DExD/H-box 60 like)
- DDX19A (DEAD-box helicase 19A)
- DHX37 (DEAH-box helicase 37)
- HELQ (helicase, POLQ like)
- DHX40 (DEAH-box helicase 40)
- RECQL5 (RecQ like helicase 5)
- DDX46 (DEAD-box helicase 46)
